# Ezh2 (enhancer of zeste 2 polycomb repressive complex 2 subunit)

Organism: Mus musculus
Source: RegNetwork

Targets (78):
Jarid2, Rnf2, H3c10, H3c7, Mapk14, Setx, Rbbp4, Dab2ip, Mcm4, Mki67, Hdac1, Ccna2, Phc1, Smc4, Htt, Clock, Mcm6, Pip5k1c, Gata4, Ezh1, Bap1, Cbx4, Atf3, Suz12, Prim1,
Runx3, Tbx2, Timp3, Polr2a, Mcm3, Rbbp7, Phc2, Bmi1, Trim35, Mtf2, Cdk1, Top2a, Cry1, Cbx2, Sirt1, H3f3a, Aebp2, Dnmt1, Mcm2, Mcm7, Myc, Fbn1, H3c11, Pcgf6, Sox17,
Dkk1, Msx1, Myod1, Bub1b, Yy1, Pcna, Morc3, Ss18, Hdac2, Uhrf1, Cited4, H1f7, Eed, Ring1, H3c8, Cdx2, Rrm1, Pcgf1, Cul3, Rbl2, Stk38, Zp3r, Bmal1, Pax3, Phf1,
Dnmt3a, Nkx2-2, Tle1
